Organism: Drosophila melanogaster
Source: Alliance of Genome Resources curated wild-type expression

Genes expressed here (1):
- sim (single-minded): (first instar larval stage, immunohistochemistry) PMID:21945234; (third instar larval stage, immunohistochemistry) PMID:21945234; 2 more

Further genes annotated to more specific terms (2):
- fru (fruitless)
- Gp150 (Gp150)

Structure: BAmas2 lineage neuron
Any neuron (FBbt:00005106) that develops from some neuroblast BAmas2 (FBbt:00100556).
Identifier: FBbt:00100656
Synonyms: BAmas2 lineage neuron; FLAa3 lineage neuron; Td6 lineage neuron
Parent terms: is a anterior ectoderm derivative; is a CNS neuron
Child terms with annotated genes: adult FLAa3 lineage neuron (2)
